PMC5589808-41598 2017 10983 MOESM5 ESM.xls-ALL ENTITIES TG1 AD Vs AD UP 3-GeneSymbol
Homo sapiens, Enrichr library Rummagene signatures

Study: PMC5589808
Set type: gene sets mined from supplementary tables of open-access papers
Resource: https://rummagene.com/

Labelled up (237):
SOCS6, HAPLN1, MYL9, ANO7, MYCL, KCND2, TMPRSS2, INHBB, DPT, TRIM62, RBP1, MEX3B, PLXDC2, ADAMTS10, RNF152, RASSF2, SULF1, TNNT1, PRRX2, PTGS1, CPE, VLDLR, RFX8, RGS2, CXCL5,
PLEK2, NFE2, IRS2, SNAI1, NRARP, PRDM1, RUNX1T1, TUG1, H2BW1, BHLHE40, TENM2, PLCL1, SERTAD4, PDLIM3, EVA1A, EFNB3, TREM1, IGFL4, SUSD2, BMP2, PDE10A, MYCLP1, CORO2A, OR4A47, KIAA1958,
AQP9, FAM20A, PF4V1, C5AR1, ZNF880, RBMY1J, ACTA2, IGFL2, CCN1, MFAP2, ADGRA2, CRLF1, DMBT1, IGF2, TNS3, CXCL6, MLF1, PHACTR4, TPD52L1, PDE4D, EDN1, SAMSN1, CFAP20DC, STK33, AMY2B,
KRT86, CTHRC1, COL4A4, FRMD6, DKK2, SCG5, VAV3, LIMS2, FAM8A1, NDNF, ZNF395, AMY1B, MAP3K9, ZNF136, CCN2, PIANP, RBMY1A1, AMY1C, COL5A1, CD163, SAMTOR, FANK1, COL1A1, RBMY1D, LCE1B,
DDC, KRT83, IGFL3, TNFAIP6, ARHGAP45, EGR2, ADAMTS6, SCYL2, NPR3, NTM, RBMY1C, GPC4, NREP, IL1R2, RBMY1F, MATN3, FGF7, HEY1, HR, IGF1, CXCL3, FNDC1, MEGF6, PF4, FCRL6,
RSPO3, PPARGC1A, LBH, PRIM2, CFI, TSPAN9, ROS1, FAP, LRATD1, ANO4, GJA1, VASH2, CRY1, LMCD1, ADSS1, FAM53C, COL3A1, SFRP2, CSRP2, PTGS2, SOX4, NRG1, CPNE5, ADAM19, HS6ST3,
TLE6, FOXO1, DDIT4, ALOX15B, MFAP4, DACT1, MOB3B, DKK1, NYNRIN, TRPM2, SFRP1, INAVA, NOX4, CXXC4, RNF207, HMGCS2, CCDC190, CDH4, LRRC15, GAS1, LCE1F, OR4A4P, FBXO32, TMSB15A, HIF1AN,
SIK1, ZNFX1, TPM1, TXLNB, SPINK6, REPS2, TAGLN, SPON1, GRHL1, CNN1, PI15, CXCL2, NEDD9, ID2, TMEM26, CYTL1, PPFIA4, HAS1, FRAS1, DNAJC22, LCE1C, KDM7A, GGT5, TGM2, PRR5L,
RBMY1E, FIGNL2, PMEPA1, RBMY1B, SPAG4, IFITM10, DSP, AOPEP, POSTN, RGS18, PRL, IL17RD, RGS16, RNF122, STAT4, PGF, KRT80, JCAD, NDRG1, FPR1, CXCL1, TIAM2, TNFRSF11B, AMY2A, AMY1A,
CA9, LCE1E, S1PR1, S100A8, ARNT2, LUM, DYNC2LI1, MYL2, FGF1, KRTAP19-3, ACTG2, TYRP1
